Gene set: Coxsackievirus Infections
Species: Homo sapiens
Database: Enrichr library DisGeNET
Set type: genes associated with a disease
Resource: https://www.disgenet.org

Genes (17):
- GAD2 (glutamate decarboxylase 2)
- SIVA1 (SIVA1 apoptosis inducing factor)
- TRBV20OR9-2 (T cell receptor beta variable 20/OR9-2 (non-functional))
- SQSTM1 (sequestosome 1)
- SLC22A4 (solute carrier family 22 member 4)
- CCND1 (cyclin D1)
- IL6 (interleukin 6)
- ERVW-1 (endogenous retrovirus group W member 1, envelope)
- SLC22A3 (solute carrier family 22 member 3)
- ERVK-20 (endogenous retrovirus group K member 20)
- TNF (tumor necrosis factor)
- TP53 (tumor protein p53)
- TRBV14 (T cell receptor beta variable 14)
- THBS2 (thrombospondin 2)
- NBR1 (NBR1 autophagy cargo receptor)
- SLC22A5 (solute carrier family 22 member 5)
- DECR1 (2,4-dienoyl-CoA reductase 1)
